microRNA set: Glycosphingolipid biosynthesis - lacto and neolacto series
Species: Homo sapiens
Database: miEAA, KEGG mature

microRNAs (346):
hsa-miR-6889-3p, hsa-miR-376a-3p, hsa-miR-3689c, hsa-miR-3941, hsa-miR-502-5p, hsa-miR-8064, hsa-miR-16-5p, hsa-miR-19b-3p, hsa-miR-3620-3p, hsa-miR-3124-3p, hsa-miR-6773-5p, hsa-miR-339-5p, hsa-miR-296-3p, hsa-miR-875-3p, hsa-miR-149-3p, hsa-miR-30b-3p, hsa-miR-4648, hsa-miR-221-3p, hsa-miR-4475, hsa-miR-7974, hsa-miR-125a-5p, hsa-miR-4314, hsa-miR-92a-3p, hsa-miR-3913-3p, hsa-miR-1827,
hsa-miR-541-3p, hsa-miR-4641, hsa-miR-30e-5p, hsa-miR-2467-5p, hsa-miR-635, hsa-miR-6083, hsa-miR-130a-5p, hsa-miR-4465, hsa-miR-6785-5p, hsa-miR-665, hsa-miR-4722-5p, hsa-miR-4763-3p, hsa-miR-4279, hsa-miR-4769-5p, hsa-miR-6825-5p, hsa-miR-6513-5p, hsa-miR-4658, hsa-miR-548z, hsa-miR-514a-5p, hsa-miR-3189-3p, hsa-miR-516a-3p, hsa-miR-6729-5p, hsa-miR-1234-3p, hsa-miR-3919, hsa-miR-7111-3p,
hsa-miR-34a-5p, hsa-miR-6724-5p, hsa-miR-6735-3p, hsa-miR-125b-5p, hsa-miR-186-3p, hsa-miR-21-3p, hsa-miR-7-1-3p, hsa-miR-199a-3p, hsa-miR-516b-5p, hsa-miR-6850-3p, hsa-miR-122b-3p, hsa-miR-766-5p, hsa-miR-4511, hsa-miR-504-5p, hsa-miR-98-5p, hsa-miR-6789-3p, hsa-miR-6859-5p, hsa-miR-6721-5p, hsa-miR-598-3p, hsa-miR-6758-5p, hsa-miR-412-3p, hsa-miR-568, hsa-miR-2681-5p, hsa-miR-2116-5p, hsa-miR-1288-5p,
hsa-miR-3145-5p, hsa-miR-3064-5p, hsa-miR-3183, hsa-miR-612, hsa-miR-644a, hsa-miR-6771-5p, hsa-miR-3689a-3p, hsa-miR-4757-5p, hsa-miR-4699-3p, hsa-miR-30a-5p, hsa-miR-329-3p, hsa-miR-4723-3p, hsa-miR-4476, hsa-miR-576-3p, hsa-miR-19a-3p, hsa-miR-3121-3p, hsa-miR-603, hsa-miR-22-5p, hsa-miR-5583-3p, hsa-miR-6888-5p, hsa-miR-1299, hsa-miR-335-5p, hsa-miR-619-5p, hsa-miR-3929, hsa-miR-128-3p,
hsa-miR-6794-3p, hsa-miR-4712-3p, hsa-miR-107, hsa-miR-5571-5p, hsa-miR-548bb-3p, hsa-miR-654-5p, hsa-miR-15b-5p, hsa-miR-1207-5p, hsa-miR-6809-3p, hsa-miR-155-5p, hsa-miR-21-5p, hsa-miR-4478, hsa-miR-3689b-3p, hsa-miR-4530, hsa-miR-103a-3p, hsa-miR-296-5p, hsa-miR-4649-5p, hsa-miR-3192-5p, hsa-miR-7156-5p, hsa-miR-892c-5p, hsa-miR-939-3p, hsa-miR-10b-3p, hsa-miR-548d-3p, hsa-miR-5692a, hsa-miR-7152-5p,
hsa-miR-122-5p, hsa-miR-1225-3p, hsa-miR-563, hsa-miR-4649-3p, hsa-miR-95-5p, hsa-miR-7845-5p, hsa-miR-215-5p, hsa-miR-5189-5p, hsa-miR-6876-5p, hsa-miR-4267, hsa-miR-5696, hsa-miR-582-3p, hsa-miR-10a-5p, hsa-miR-7703, hsa-miR-125a-3p, hsa-miR-548ac, hsa-miR-4646-5p, hsa-miR-548p, hsa-miR-3187-5p, hsa-miR-5697, hsa-miR-450a-1-3p, hsa-miR-500a-5p, hsa-miR-96-5p, hsa-miR-4324, hsa-miR-3672,
hsa-miR-5681a, hsa-miR-643, hsa-miR-8485, hsa-miR-23c, hsa-miR-4782-5p, hsa-miR-6832-3p, hsa-miR-6837-3p, hsa-miR-6744-3p, hsa-miR-6780a-5p, hsa-miR-122-3p, hsa-miR-330-5p, hsa-miR-224-3p, hsa-miR-26a-5p, hsa-miR-4779, hsa-miR-4654, hsa-miR-10a-3p, hsa-miR-5706, hsa-miR-519e-5p, hsa-miR-6783-5p, hsa-miR-593-3p, hsa-miR-1271-3p, hsa-miR-5688, hsa-miR-1237-3p, hsa-miR-130b-5p, hsa-miR-6808-5p,
hsa-miR-30c-5p, hsa-miR-6788-5p, hsa-miR-3122, hsa-miR-544b, hsa-miR-4682, hsa-miR-6864-3p, hsa-miR-4728-5p, hsa-miR-4639-3p, hsa-miR-519d-5p, hsa-miR-590-3p, hsa-miR-548h-3p, hsa-miR-5699-3p, hsa-miR-195-5p, hsa-miR-3173-3p, hsa-miR-6893-5p, hsa-miR-375-3p, hsa-miR-3977, hsa-miR-2115-5p, hsa-miR-550b-2-5p, hsa-miR-6856-5p, hsa-miR-3922-3p, hsa-miR-1248, hsa-miR-484, hsa-miR-132-3p, hsa-miR-1285-3p,
hsa-miR-362-3p, hsa-miR-550a-5p, hsa-miR-6089, hsa-miR-6895-5p, hsa-miR-767-5p, hsa-miR-1297, hsa-miR-6506-5p, hsa-miR-4252, hsa-miR-6868-3p, hsa-miR-30c-1-3p, hsa-miR-493-5p, hsa-miR-23a-3p, hsa-miR-887-5p, hsa-miR-3120-5p, hsa-miR-940, hsa-miR-6758-3p, hsa-miR-6512-3p, hsa-miR-1180-3p, hsa-miR-583, hsa-miR-4261, hsa-miR-661, hsa-miR-7-2-3p, hsa-miR-6128, hsa-miR-6878-3p, hsa-miR-4486,
hsa-miR-1233-3p, hsa-miR-640, hsa-miR-495-3p, hsa-miR-3190-5p, hsa-miR-380-5p, hsa-miR-7106-5p, hsa-miR-18a-5p, hsa-miR-4753-3p, hsa-miR-6720-5p, hsa-miR-550a-3-5p, hsa-miR-6746-5p, hsa-miR-4726-3p, hsa-miR-4677-5p, hsa-miR-6769b-3p, hsa-miR-30b-5p, hsa-miR-4725-5p, hsa-miR-6838-5p, hsa-miR-497-5p, hsa-miR-6792-5p, hsa-miR-5586-5p, hsa-miR-3125, hsa-miR-136-5p, hsa-miR-4306, hsa-miR-4756-3p, hsa-miR-1251-3p,
hsa-miR-526b-5p, hsa-miR-7162-5p, hsa-miR-5087, hsa-miR-383-3p, hsa-miR-1-3p, hsa-miR-338-3p, hsa-miR-376b-3p, hsa-miR-4312, hsa-miR-1200, hsa-miR-515-5p, hsa-miR-5193, hsa-miR-6860, hsa-miR-3659, hsa-miR-6895-3p, hsa-miR-7107-5p, hsa-miR-508-5p, hsa-miR-4668-5p, hsa-miR-30d-5p, hsa-miR-23b-3p, hsa-miR-766-3p, hsa-miR-4533, hsa-miR-942-5p, hsa-miR-15a-5p, hsa-miR-579-3p, hsa-miR-483-3p,
hsa-miR-3176, hsa-miR-326, hsa-miR-3143, hsa-miR-196a-3p, hsa-miR-3916, hsa-miR-3662, hsa-miR-6799-5p, hsa-miR-6779-5p, hsa-miR-6845-3p, hsa-miR-3913-5p, hsa-miR-24-3p, hsa-miR-574-5p, hsa-miR-6134, hsa-miR-183-5p, hsa-miR-10b-5p, hsa-miR-7160-5p, hsa-miR-4273, hsa-miR-8068, hsa-miR-4693-3p, hsa-miR-6871-5p, hsa-miR-20a-5p, hsa-miR-888-5p, hsa-miR-185-5p, hsa-miR-124-3p, hsa-miR-5100,
hsa-miR-1245a, hsa-miR-4777-3p, hsa-miR-3130-3p, hsa-miR-141-5p, hsa-miR-6817-3p, hsa-miR-4683, hsa-miR-6818-3p, hsa-miR-664b-3p, hsa-miR-6790-5p, hsa-miR-4768-3p, hsa-miR-7977, hsa-miR-4421, hsa-miR-8069, hsa-miR-1909-3p, hsa-miR-6885-3p, hsa-miR-8079, hsa-miR-424-5p, hsa-miR-26b-5p, hsa-miR-6774-5p, hsa-miR-587, hsa-miR-6888-3p, hsa-miR-4687-3p, hsa-miR-6891-5p, hsa-miR-5693, hsa-miR-378a-5p,
hsa-miR-4540, hsa-miR-489-3p, hsa-miR-578, hsa-miR-204-3p, hsa-miR-4793-3p, hsa-miR-1273h-5p, hsa-miR-6739-3p, hsa-miR-4490, hsa-miR-6754-3p, hsa-miR-6883-5p, hsa-miR-6722-3p, hsa-miR-6504-5p, hsa-miR-622, hsa-miR-193b-3p, hsa-miR-192-5p, hsa-miR-890, hsa-miR-30c-2-3p, hsa-miR-6849-3p, hsa-miR-516b-3p, hsa-miR-3074-5p, hsa-miR-1292-3p
